Set: Asymptomatic human immunodeficiency virus infection
Species: Homo sapiens
Database: Enrichr library DisGeNET
Set type: genes associated with a disease
Resource: https://www.disgenet.org

Genes (23):
LAG3, NRSN1, CD14, EGFR, TMED2, CSF2, IL2RA, CD9, CSF3, PDLIM7, FUT1, SLAMF1, ALB, ISG20, CHP1, CD28, CCR5, S100B, CXCL10, CD34, IL2, LAMC2, TPPP
